Organism: Homo sapiens
Source: TargetScan Human 7.2
Method: predicted from conserved seed matches in 3' UTRs; 8mer sites are usually the strongest, then 7mer-m8 and 7mer-A1

Predicted targets whose best site is 7mer-a1 (25):
- FAM204A (family with sequence similarity 204 member A)
- LRP12 (LDL receptor related protein 12)
- ABRAXAS2 (abraxas 2, BRISC complex subunit)
- LRRC59 (leucine rich repeat containing 59)
- PREX1 (phosphatidylinositol-3,4,5-trisphosphate dependent Rac exchange factor 1)
- FBXL3 (F-box and leucine rich repeat protein 3)
- WNT7A (Wnt family member 7A)
- CLEC11A (C-type lectin domain containing 11A)
- YAF2 (YY1 associated factor 2)
- HMGN3 (high mobility group nucleosomal binding domain 3)
- SP1 (Sp1 transcription factor)
- CAMKK2 (calcium/calmodulin dependent protein kinase kinase 2)
- PPTC7 (protein phosphatase targeting COQ7)
- RANBP2 (RAN binding protein 2)
- SEMA3A (semaphorin 3A)
- KPNA2 (karyopherin subunit alpha 2)
- FNIP1 (folliculin interacting protein 1)
- PLA2G15 (phospholipase A2 group XV)
- MPHOSPH8 (M-phase phosphoprotein 8)
- TGFBR2 (transforming growth factor beta receptor 2)
- ARNT2-DT (ARNT2 divergent transcript)
- ZDHHC3 (zDHHC palmitoyltransferase 3)
- UBE2W (ubiquitin conjugating enzyme E2 W)
- SLC6A4 (solute carrier family 6 member 4)
- CLCN5 (Cl-/H+ antiporter 5)

Predicted targets whose best site is 7mer-m8 (64):
- PDS5A (PDS5 cohesin associated factor A)
- NRF1 (nuclear respiratory factor 1)
- SSR3 (signal sequence receptor subunit 3)
- VPS53 (VPS53 subunit of GARP complex)
- STIM2 (stromal interaction molecule 2)
- CTDP1 (CTD phosphatase 1)
- RORB (RAR related orphan receptor B)
- KDM6A (lysine demethylase 6A)
- HNRNPUL1 (heterogeneous nuclear ribonucleoprotein U like 1)
- RAPGEF2 (Rap guanine nucleotide exchange factor 2)
- VAMP1 (vesicle associated membrane protein 1)
- CASP10 (caspase 10)
- HIPK2 (homeodomain interacting protein kinase 2)
- PUM1 (pumilio RNA binding family member 1)
- ADORA1 (adenosine A1 receptor)
- CYLD (CYLD lysine 63 deubiquitinase)
- RYBP (RING1 and YY1 binding protein)
- FZD4 (frizzled class receptor 4)
- CAMLG (calcium modulating ligand)
- KLHL3 (kelch like family member 3)
- PSMD12 (proteasome 26S subunit, non-ATPase 12)
- ANTXR2 (ANTXR cell adhesion molecule 2)
- CAMSAP1 (calmodulin regulated spectrin associated protein 1)
- RAB10 (RAB10, member RAS oncogene family)
- ZFAND5 (zinc finger AN1-type containing 5)
- CCDC85C (coiled-coil domain containing 85C)
- KIAA1549L (KIAA1549 like)
- CACNB4 (calcium voltage-gated channel auxiliary subunit beta 4)
- WNT10B (Wnt family member 10B)
- CD200 (CD200 molecule)
- ATP2B4 (ATPase plasma membrane Ca2+ transporting 4)
- EBF2 (EBF transcription factor 2)
- NAV3 (neuron navigator 3)
- DUSP13B (dual specificity phosphatase 13B)
- BNIP3 (BCL2 interacting protein 3)
- ASB14 (ankyrin repeat and SOCS box containing 14)
- DUSP1 (dual specificity phosphatase 1)
- EIF4G2 (eukaryotic translation initiation factor 4 gamma 2)
- CSNK1G1 (casein kinase 1 gamma 1)
- KLF7 (KLF transcription factor 7)
- IL17RB (interleukin 17 receptor B)
- TLE2 (TLE family member 2, transcriptional corepressor)
- GRID2 (glutamate ionotropic receptor delta type subunit 2)
- MAML2 (mastermind like transcriptional coactivator 2)
- GNAZ (G protein subunit alpha z)
- LRIG2 (leucine rich repeats and immunoglobulin like domains 2)
- SRSF10 (serine and arginine rich splicing factor 10)
- NFE2L3 (NFE2 like bZIP transcription factor 3)
- MAP2K1 (mitogen-activated protein kinase kinase 1)
- FBXL5 (F-box and leucine rich repeat protein 5)
- HNRNPA1 (heterogeneous nuclear ribonucleoprotein A1)
- SF3B3 (splicing factor 3b subunit 3)
- POU4F1 (POU class 4 homeobox 1)
- USP49 (ubiquitin specific peptidase 49)
- APOLD1 (apolipoprotein L domain containing 1)
- MYPN (myopalladin)
- ENSG00000258311
- NUDT5 (nudix hydrolase 5)
- GTF2I (general transcription factor IIi)
- ATP5PB (ATP synthase peripheral stalk-membrane subunit b)
- NPFFR1 (neuropeptide FF receptor 1)
- MMP19 (matrix metallopeptidase 19)
- SLC25A29 (solute carrier family 25 member 29)
- AGO1 (argonaute RISC component 1)

Predicted targets whose best site is 8mer (34):
- CALML4 (calmodulin like 4)
- LNX1 (ligand of numb-protein X 1)
- CATSPERG (catsper channel auxiliary subunit gamma)
- CLIP2 (CAP-Gly domain containing linker protein 2)
- RUNX1T1 (RUNX1 partner transcriptional co-repressor 1)
- RAB3C (RAB3C, member RAS oncogene family)
- MAML3 (mastermind like transcriptional coactivator 3)
- SSUH2 (ssu-2 homolog)
- SCD5 (stearoyl-CoA desaturase 5)
- PXDC1 (PX domain containing 1)
- MIB1 (MIB E3 ubiquitin protein ligase 1)
- HNRNPH3 (heterogeneous nuclear ribonucleoprotein H3)
- PREX2 (phosphatidylinositol-3,4,5-trisphosphate dependent Rac exchange factor 2)
- CPT1A (carnitine palmitoyltransferase 1A)
- CDH2 (cadherin 2)
- SHANK2 (SH3 and multiple ankyrin repeat domains 2)
- MOSMO (modulator of smoothened)
- AKAP5 (A-kinase anchoring protein 5)
- C21orf91 (chromosome 21 open reading frame 91)
- ELFN1 (extracellular leucine rich repeat and fibronectin type III domain containing 1)
- ERBB4 (erb-b2 receptor tyrosine kinase 4)
- NFATC2IP (nuclear factor of activated T cells 2 interacting protein)
- NUDT4 (nudix hydrolase 4)
- RAB21 (RAB21, member RAS oncogene family)
- EPC1 (enhancer of polycomb 1)
- FRMD4A (FERM domain containing 4A)
- SPRY4 (sprouty RTK signaling antagonist 4)
- SLC30A6 (solute carrier family 30 member 6)
- CCNT1 (cyclin T1)
- SP2 (Sp2 transcription factor)
- UBE2R2 (ubiquitin conjugating enzyme E2 R2)
- ZNRF3 (zinc and ring finger 3)
- ENSG00000260007
- MFRP (membrane frizzled-related protein)

microRNA family: miR-411-5p.1
